Organism: Arabidopsis thaliana
Source: Gene Ontology annotations
Aspect: biological process
Evidence codes: IBA biological aspect of ancestor; IDA direct assay; IEA electronic annotation; IGI genetic interaction; IMP mutant phenotype; NAS non-traceable author statement; TAS traceable author statement

Genes annotated directly (64):
- AT4G18950 (Integrin-linked protein kinase family): acts upstream of or within, IMP PMID:28358053
- AT1G51850 (Leucine-rich repeat protein kinase family protein): acts upstream of or within, IMP PMID:32327536
- EXPA1 (expansin A1): acts upstream of or within, IMP PMID:20976459
- AT5G20090 (Uncharacterized protein family (UPF0041)): acts upstream of or within, IMP PMID:29166881
- RAN1 (copper-exporting ATPase / responsive-to-antagonist 1 / copper-transporting ATPase (RAN1)): acts upstream of or within, IMP PMID:16961732
- RR2 (response regulator 2): acts upstream of or within, IMP PMID:16961732
- JAR1 (Auxin-responsive GH3 family protein): acts upstream of or within, IMP PMID:15064385
- LHCB3 (light-harvesting chlorophyll B-binding protein 3): involved in, IMP PMID:22143917
- TGG1 (thioglucoside glucohydrolase 1): involved in, IMP PMID:19433491
- PUB18 (plant U-box 18): involved in, IMP PMID:27956469
- PECT1 (phosphorylethanolamine cytidylyltransferase 1): involved in, IMP PMID:37058128
- ABI1 (Protein phosphatase 2C family protein): acts upstream of or within, IMP PMID:16614222
- PHS1: acts upstream of or within, IMP PMID:16889651
- EDA39 (calmodulin-binding family protein): acts upstream of or within, IMP PMID:22572939 | involved in, IMP PMID:22572939
- CIPK23 (CBL-interacting protein kinase 23): acts upstream of or within, IMP PMID:32780529
- RBOH F (respiratory burst oxidase protein F): acts upstream of or within, IMP PMID:16961732
- PHOT1 (phototropin 1): acts upstream of or within, IMP PMID:11740564
- NRT1:2 (nitrate transporter 1:2): acts upstream of or within, IMP PMID:22645333
- KCO1 (Outward rectifying potassium channel protein): acts upstream of or within, IMP PMID:17563365
- CA1 (carbonic anhydrase 1): acts upstream of or within, IGI with BCA4 PMID:20010812
- CAX3 (cation exchanger 3): involved in, IMP PMID:28645169; IEA
- HT1 (Protein kinase superfamily protein): acts upstream of or within, IMP PMID:16518390 | involved in, IMP PMID:16518390; IDA PMID:26192339; IMP PMID:27694184
- TPC1 (two-pore channel 1): acts upstream of or within, IMP PMID:15772667
- BAG4 (BCL-2-associated athanogene 4): acts upstream of or within, IGI with KAT1 PMID:31451552
- PLDALPHA1 (phospholipase D alpha 1): acts upstream of or within, IMP PMID:16614222
- AT3G56480 (myosin heavy chain-like protein): involved in, IEA; IBA
- FBH3 (basic helix-loop-helix (bHLH) DNA-binding superfamily protein): acts upstream of or within, IDA PMID:23779086
- BBD1 (bifunctional nuclease in basal defense response 1): acts upstream of or within, IMP PMID:33805821
- TED4 (Plant heme oxygenase (decyclizing) family protein): acts upstream of or within, IGI with ABI4 PMID:26704641
- AT3G49220 (Plant invertase/pectin methylesterase inhibitor superfamily): acts upstream of or within, IMP PMID:28381503
- SCAB1 (plectin-like protein): acts upstream of or within, IMP PMID:21719691 | involved in, IEA; IBA
- ELF3 (hydroxyproline-rich glycoprotein family protein): acts upstream of or within, IMP PMID:21737277
- TGG2 (glucoside glucohydrolase 2): involved in, IMP PMID:19433491
- COP1 (Transducin/WD40 repeat-like superfamily protein): acts upstream of or within, IGI with PHOT1, PHOT2 PMID:16093319; IMP PMID:16093319
- CYCH;1 (cyclin H;1): acts upstream of or within, IMP PMID:23656895
- MPK4 (MAP kinase 4): involved in, IMP PMID:27694184
- RCN1 (ARM repeat superfamily protein): acts upstream of or within, IMP PMID:12417706
- ABI4 (Integrase-type DNA-binding superfamily protein): acts upstream of or within, IGI with TED4 PMID:26704641
- CAX1 (cation exchanger 1): involved in, IMP PMID:28645169; IEA
- CDPK6 (calcium-dependent protein kinase 6): acts upstream of or within, IMP PMID:17032064
- BCA4 (beta carbonic anhydrase 4): acts upstream of or within, IGI with CA1 PMID:20010812
- PWP2 (periodic tryptophan protein 2): involved in, IMP PMID:23185391
- MYB61 (myb domain protein 61): acts upstream of or within, IMP PMID:16005292
- DRT111 (D111/G-patch domain-containing protein): involved in, IMP PMID:32123040
- ROP2 (RHO-related protein from plants 2): acts upstream of or within, IMP PMID:18178769
- BGLU18 (beta glucosidase 18): involved in, IMP PMID:16990135
- PP2CA (protein phosphatase 2CA): acts upstream of or within, IMP PMID:16361522
- AT2G40820: involved in, IEA; IBA
- FT (PEBP (phosphatidylethanolamine-binding protein) family protein): acts upstream of or within, IMP PMID:21737277
- MPK12 (mitogen-activated protein kinase 12): involved in, IMP PMID:27694184
- ETR1 (Signal transduction histidine kinase, hybrid-type, ethylene sensor): acts upstream of or within, IMP PMID:16961732
- PLA2-BETA (phospholipase A2-beta): acts upstream of or within, IMP PMID:18725378
- SYP121 (syntaxin of plants 121): acts upstream of or within, IMP PMID:21914010
- PRSL1 (GRAM domain family protein): acts upstream of or within, IMP PMID:22585556
- BIK1 (botrytis-induced kinase1): acts upstream of or within, IGI with AT1G11960 PMID:32846426
- AT1G05805 (basic helix-loop-helix (bHLH) DNA-binding superfamily protein): acts upstream of or within, IDA PMID:23779086
- OST1 (Protein kinase superfamily protein): acts upstream of or within, IMP PMID:12047634; IMP PMID:12514244; IMP PMID:15064385
- DOR (F-box and associated interaction domains-containing protein): acts upstream of or within, IMP PMID:18835996
- HA1 (H[+]-ATPase 1): acts upstream of or within, IMP PMID:12047634
- GRP7 (cold, circadian rhythm, and rna binding 2): acts upstream of or within, IMP PMID:18410480
- CPK23 (calcium-dependent protein kinase 23): acts upstream of or within, IMP PMID:19302418; NAS PMID:9537523
- GP ALPHA 1 (G protein alpha subunit 1): acts upstream of or within, TAS PMID:15705948; IMP PMID:16614222
- EIN2 (NRAMP metal ion transporter family protein): acts upstream of or within, IMP PMID:16961732
- CPK6 (Calcium-dependent protein kinase family protein): acts upstream of or within, IMP PMID:17032064

Complexes and other annotated entities (1):
- CAX1-CAX3 complex: involved in, IMP PMID:28645169

Further genes annotated to more specific terms (56):
EXO70B2 AT4G14780 GORK OMT1 UBC32 AT1G23030 iqd21 WRKY70 ZIFL1 AT4G14480 AT1G63490 HK5 MAPKKK20 PLDDELTA MPK6 MAPKKK18 LOG2 AT4G35160 LHCB2.2 CaS ATCES1 NHX1 UBC34 VPS34 NSI
TCTP MKK5 UBC33 ATMRK1 ABI2 AT3G59780 GHR1 NHX2 HLECRK OZS1 AT2G43230 Cand2 AT4G14240 PSB29 HCF106 AT5G46220 AT5G22920 LHCB2.1 AT3G22750 KT1 AT5G50000 AT4G22790 ATX1 LHCB2.3 PK1B
EXO70B1 WRKY54 RD21A AT4G00990 AT5G49760 AT3G01490

GO term: regulation of stomatal movement
Any process that modulates the frequency, rate or extent of stomatal movement.
Identifier: GO:0010119
Parent terms: is a regulation of cellular process
Regulates: regulates stomatal movement
Child terms with annotated genes: regulation of stomatal closure (42); regulation of stomatal opening (24)
